Butterfly-shaped pigment dystrophy
Homo sapiens, Orphanet rare diseases and associated genes

A rare patterned dystrophy of the retinal pigment epithelium characterized by abnormal accumulation of lipofuscin in a butterfly-shaped distribution at the retinal pigment epithelium level. Patients manifest with a slowly progressive loss of vision that often only becomes apparent in old age.

Identifier: ORPHA:99001
Parent terms: is a Pattern dystrophy

Associated genes (3):
- CTNNA1 (catenin alpha 1): disease-causing germline mutation(s), PMID:26691986
- OTX2 (orthodenticle homeobox 2): disease-causing germline mutation(s), PMID:25293953
- PRPH2 (peripherin 2): disease-causing germline mutation(s), PMID:8485574
